Thin long bone diaphyses
Homo sapiens, Human Phenotype Ontology gene annotations

Decreased width of the diaphysis of long bones.

Identifier: HP:0006470
Synonyms: Thin diaphyses of long bones; Thin shaft of long bone
Parent terms: is a Abnormal diaphysis morphology

Genes with this phenotype in their diseases (4):
- FAM111A (FAM111 trypsin like peptidase A): Autosomal dominant Kenny-Caffey syndrome (ORPHA:93325, frequent)
- TBCE (tubulin folding cofactor E): Autosomal recessive Kenny-Caffey syndrome (ORPHA:93324, frequent)
- POLR3A (RNA polymerase III subunit A): Wiedemann-Rautenstrauch syndrome (ORPHA:3455, frequent)
- SPARC (secreted protein acidic and cysteine rich): osteogenesis imperfecta type 17 (OMIM:616507, 1/2)
